GO term: snRNA pseudouridine synthesis
Species: Xenopus laevis
Database: Gene Ontology annotations
Description: The intramolecular conversion of uridine to pseudouridine in an snRNA molecule.
Identifier: GO:0031120
Parent terms: is a pseudouridine synthesis; is a snRNA modification
Aspect: biological process
Evidence codes: IEA electronic annotation

Genes annotated directly (2):
- nhp2.L (NHP2 ribonucleoprotein L homeolog): acts upstream of or within, IEA
- nhp2.S (NHP2 ribonucleoprotein S homeolog): acts upstream of or within, IEA
